GO term: protein delipidation
Species: Saccharomyces cerevisiae S288C
Database: Gene Ontology annotations
Description: The breakage of covalent bonds to detach lipid groups from a protein.
Identifier: GO:0051697
Parent terms: is a protein modification process
Aspect: biological process
Evidence codes: IDA direct assay

Genes annotated directly (1):
- ATG4 (cysteine protease ATG4): involved in, IDA PMID:17632063
